Organism: Homo sapiens
Source: miEAA, HMDD precursor

microRNAs (3):
hsa-mir-222, hsa-mir-146b, hsa-mir-221

microRNA set: Thyroid Lymphoma
